# Y-form DNA binding (GO:0000403)

Organism: Homo sapiens
Source: miEAA, GO Annotations indirect mature

microRNAs (121):
hsa-miR-3681-3p hsa-miR-619-5p hsa-let-7i-5p hsa-miR-625-5p hsa-miR-192-5p hsa-miR-486-3p hsa-miR-1295b-3p hsa-miR-3141 hsa-miR-1226-5p hsa-miR-4689 hsa-let-7a-5p hsa-miR-6891-5p hsa-miR-3173-3p hsa-miR-329-3p hsa-miR-128-3p hsa-miR-6734-5p hsa-miR-4464 hsa-miR-4488 hsa-miR-6834-5p hsa-let-7e-5p hsa-miR-6751-5p hsa-let-7g-5p hsa-miR-6779-3p hsa-miR-6858-5p hsa-miR-6848-5p
hsa-miR-29b-3p hsa-miR-597-5p hsa-miR-592 hsa-miR-5010-5p hsa-miR-7154-3p hsa-miR-4709-3p hsa-let-7b-5p hsa-miR-4437 hsa-miR-3125 hsa-miR-1914-3p hsa-miR-4674 hsa-miR-6859-5p hsa-miR-4748 hsa-let-7c-5p hsa-miR-3129-3p hsa-miR-362-3p hsa-miR-5582-5p hsa-let-7d-5p hsa-miR-4423-3p hsa-miR-216b-5p hsa-miR-571 hsa-miR-513c-5p hsa-miR-6846-5p hsa-miR-221-5p hsa-miR-4424
hsa-miR-4697-5p hsa-miR-500b-3p hsa-miR-5698 hsa-miR-7157-5p hsa-miR-3927-3p hsa-miR-4723-5p hsa-miR-6831-5p hsa-miR-4458 hsa-miR-5003-3p hsa-miR-759 hsa-miR-6803-5p hsa-miR-3128 hsa-miR-329-5p hsa-miR-3185 hsa-miR-3928-3p hsa-miR-3617-3p hsa-miR-224-5p hsa-miR-4652-5p hsa-miR-1275 hsa-miR-7847-3p hsa-miR-98-5p hsa-miR-5583-5p hsa-miR-6738-5p hsa-miR-6876-5p hsa-miR-6077
hsa-miR-24-3p hsa-miR-4533 hsa-miR-4650-3p hsa-miR-25-5p hsa-miR-5197-3p hsa-miR-4259 hsa-miR-4476 hsa-miR-18a-3p hsa-miR-618 hsa-miR-17-5p hsa-miR-216a-3p hsa-miR-215-5p hsa-miR-7109-5p hsa-miR-4310 hsa-miR-4311 hsa-miR-8073 hsa-miR-3664-5p hsa-miR-3150b-3p hsa-miR-4714-5p hsa-miR-423-5p hsa-let-7f-5p hsa-miR-144-3p hsa-miR-1237-5p hsa-miR-1252-5p hsa-miR-3916
hsa-miR-5089-5p hsa-miR-4784 hsa-miR-4525 hsa-miR-5194 hsa-miR-1304-5p hsa-miR-7111-5p hsa-miR-4470 hsa-miR-589-3p hsa-miR-4500 hsa-miR-514b-5p hsa-miR-6506-5p hsa-miR-193b-3p hsa-miR-6870-5p hsa-miR-4665-5p hsa-miR-765 hsa-miR-92a-3p hsa-miR-3184-5p hsa-miR-3622a-5p hsa-miR-4717-3p hsa-miR-6894-5p hsa-miR-766-5p
